# ZNF263 (zinc finger protein 263) (part 1 of 5)

Organism: Homo sapiens
Source: TFLink, small- and large-scale evidence

Targets (14805):
A1BG, A2ML1, A3GALT2, AAAS, AACS, AADAT, AAGAB, AAK1, AAMDC, AAMP, AANAT, AAR2, AARD, AARS1, AARS2, AARSD1, AASDH, AASDHPPT, AASS, AATF, ABCA1, ABCA13, ABCA2, ABCA3, ABCA4,
ABCA5, ABCA7, ABCA8, ABCB10, ABCB11, ABCB6, ABCB8, ABCB9, ABCC1, ABCC10, ABCC11, ABCC12, ABCC2, ABCC3, ABCC4, ABCC5, ABCC8, ABCD1, ABCD2, ABCD3, ABCD4, ABCE1, ABCF1, ABCF2, ABCF3,
ABCG4, ABCG5, ABCG8, ABHD1, ABHD10, ABHD11, ABHD12, ABHD12B, ABHD13, ABHD14A, ABHD14A-ACY1, ABHD14B, ABHD15, ABHD16A, ABHD17A, ABHD17B, ABHD17C, ABHD18, ABHD2, ABHD3, ABHD4, ABHD5, ABHD8, ABI1, ABI2,
ABITRAM, ABL1, ABL2, ABLIM1, ABLIM2, ABLIM3, ABR, ABRACL, ABRAXAS1, ABRAXAS2, ABT1, ABTB1, ABTB2, ABTB3, ACAA1, ACAA2, ACACA, ACACB, ACAD10, ACAD11, ACAD8, ACAD9, ACADL, ACADM, ACADS,
ACADSB, ACADVL, ACAN, ACAP1, ACAP2, ACAP3, ACAT1, ACAT2, ACBD3, ACBD4, ACBD5, ACBD6, ACBD7, ACCS, ACD, ACE, ACER1, ACER2, ACER3, ACHE, ACIN1, ACKR1, ACKR2, ACLY, ACO1,
ACO2, ACOT11, ACOT12, ACOT13, ACOT7, ACOT8, ACOT9, ACOX1, ACOX2, ACOX3, ACOXL, ACP1, ACP2, ACP3, ACP5, ACP6, ACR, ACRBP, ACSBG1, ACSF2, ACSF3, ACSL1, ACSL3, ACSL4, ACSL5,
ACSL6, ACSM2B, ACSM3, ACSS1, ACSS2, ACSS3, ACTA2, ACTB, ACTG1, ACTG2, ACTL10, ACTL6A, ACTL6B, ACTL8, ACTMAP, ACTN1, ACTN2, ACTN3, ACTN4, ACTR10, ACTR1A, ACTR1B, ACTR2, ACTR3, ACTR3B,
ACTR3C, ACTR5, ACTR6, ACTR8, ACTRT2, ACTRT3, ACVR1, ACVR1B, ACVR1C, ACVR2A, ACVR2B, ACVRL1, ACY1, ACYP1, ACYP2, ADA, ADA2, ADAD1, ADAD2, ADAM10, ADAM11, ADAM12, ADAM15, ADAM17, ADAM18,
ADAM19, ADAM22, ADAM23, ADAM28, ADAM30, ADAM32, ADAM8, ADAM9, ADAMDEC1, ADAMTS1, ADAMTS10, ADAMTS13, ADAMTS14, ADAMTS15, ADAMTS16, ADAMTS17, ADAMTS18, ADAMTS19, ADAMTS2, ADAMTS20, ADAMTS3, ADAMTS4, ADAMTS5, ADAMTS6, ADAMTS7,
ADAMTS9, ADAMTSL1, ADAMTSL2, ADAMTSL3, ADAMTSL4, ADAMTSL5, ADAP1, ADAP2, ADAR, ADARB1, ADARB2, ADAT1, ADAT2, ADAT3, ADCK1, ADCK2, ADCK5, ADCY1, ADCY10, ADCY2, ADCY3, ADCY4, ADCY5, ADCY6, ADCY7,
ADCY8, ADCY9, ADCYAP1, ADCYAP1R1, ADD1, ADD2, ADGB, ADGRA1, ADGRA2, ADGRA3, ADGRB1, ADGRB2, ADGRB3, ADGRD1, ADGRD2, ADGRE2, ADGRE3, ADGRE5, ADGRF2P, ADGRF3, ADGRF5, ADGRG1, ADGRG2, ADGRG3, ADGRG6,
ADGRL1, ADGRL2, ADGRL3, ADGRV1, ADH5, ADHFE1, ADI1, ADIG, ADIPOQ, ADIPOR1, ADIPOR2, ADIRF, ADISSP, ADK, ADM, ADM2, ADM5, ADNP, ADO, ADORA1, ADORA2A, ADORA2B, ADORA3, ADPGK, ADPRH,
ADPRHL1, ADPRM, ADPRS, ADRA1A, ADRA1B, ADRA1D, ADRA2A, ADRA2B, ADRA2C, ADRB1, ADRM1, ADSL, ADSS1, ADSS2, ADTRP, AEBP2, AEN, AFAP1, AFAP1L1, AFDN, AFF1, AFF3, AFF4, AFG1L, AFG2A,
AFG2B, AFG3L2, AFMID, AFTPH, AGAP1, AGAP3, AGBL1, AGBL2, AGBL3, AGBL4, AGBL5, AGER, AGFG1, AGFG2, AGGF1, AGK, AGL, AGO1, AGO2, AGO3, AGO4, AGPAT2, AGPAT3, AGPAT4, AGPAT5,
AGPS, AGRN, AGTPBP1, AGTR1, AGTRAP, AGXT, AHCTF1, AHCY, AHCYL1, AHCYL2, AHDC1, AHI1, AHNAK, AHNAK2, AHR, AHRR, AHSA1, AHSA2P, AIDA, AIF1, AIF1L, AIFM1, AIFM2, AIFM3, AIG1,
AIMP1, AIMP2, AIP, AIPL1, AIRE, AIRIM, AJAP1, AJM1, AJUBA, AK1, AK2, AK3, AK4, AK5, AK6, AK7, AK8, AK9, AKAIN1, AKAP1, AKAP10, AKAP11, AKAP12, AKAP13, AKAP14,
AKAP17A, AKAP19, AKAP3, AKAP4, AKAP7, AKAP8, AKAP8L, AKAP9, AKIP1, AKIRIN1, AKIRIN2, AKNA, AKNAD1, AKR1A1, AKR1B1, AKR1D1, AKR7A2, AKR7L, AKT1, AKT1S1, AKT2, AKT3, AKTIP, ALAD, ALAS1,
ALB, ALCAM, ALDH16A1, ALDH18A1, ALDH1A1, ALDH1A2, ALDH1A3, ALDH1B1, ALDH1L1, ALDH2, ALDH3A1, ALDH3A2, ALDH3B1, ALDH5A1, ALDH6A1, ALDH7A1, ALDH8A1, ALDH9A1, ALDOA, ALDOC, ALG1, ALG10B, ALG11, ALG12, ALG13,
ALG14, ALG2, ALG3, ALG5, ALG6, ALG8, ALG9, ALK, ALKAL1, ALKAL2, ALKBH1, ALKBH2, ALKBH3, ALKBH4, ALKBH5, ALKBH6, ALKBH7, ALKBH8, ALLC, ALMS1, ALOX12B, ALOX5, ALOXE3, ALPK1, ALPK2,
ALPK3, ALPL, ALS2, ALS2CL, ALX1, ALX3, ALX4, ALYREF, AMACR, AMBN, AMBP, AMBRA1, AMD1, AMDHD1, AMDHD2, AMER1, AMER3, AMFR, AMH, AMHR2, AMIGO1, AMIGO2, AMIGO3, AMMECR1, AMN,
AMN1, AMOT, AMOTL1, AMOTL2, AMPD2, AMPD3, AMPH, AMT, AMY2B, AMZ2, ANAPC1, ANAPC10, ANAPC11, ANAPC13, ANAPC15, ANAPC16, ANAPC2, ANAPC4, ANAPC5, ANAPC7, ANG, ANGEL1, ANGEL2, ANGPT4, ANGPTL2,
ANGPTL4, ANGPTL6, ANGPTL7, ANGPTL8, ANK1, ANK2, ANK3, ANKAR, ANKDD1A, ANKFN1, ANKFY1, ANKH, ANKHD1, ANKHD1-EIF4EBP3, ANKIB1, ANKLE1, ANKLE2, ANKMY1, ANKMY2, ANKRA2, ANKRD1, ANKRD10, ANKRD11, ANKRD12, ANKRD13A,
ANKRD13B, ANKRD13C, ANKRD13C-DT, ANKRD13D, ANKRD16, ANKRD17, ANKRD18A, ANKRD18B, ANKRD2, ANKRD20A8P, ANKRD23, ANKRD24, ANKRD26, ANKRD27, ANKRD28, ANKRD29, ANKRD30BL, ANKRD31, ANKRD33, ANKRD33B, ANKRD34A, ANKRD34B, ANKRD35, ANKRD36, ANKRD36B,
ANKRD36C, ANKRD37, ANKRD39, ANKRD40, ANKRD42, ANKRD44, ANKRD45, ANKRD46, ANKRD49, ANKRD50, ANKRD52, ANKRD54, ANKRD55, ANKRD6, ANKRD62, ANKRD63, ANKRD65, ANKRD7, ANKRD9, ANKS1A, ANKS1B, ANKS3, ANKS6, ANKUB1, ANKZF1,
ANLN, ANO1, ANO10, ANO2, ANO3, ANO4, ANO5, ANO6, ANO7, ANO8, ANO9, ANOS1, ANP32A, ANP32B, ANP32E, ANPEP, ANTKMT, ANTXR1, ANTXR2, ANTXRL, ANXA11, ANXA2R, ANXA3, ANXA4, ANXA6,
ANXA7, ANXA9, AOAH, AOC1, AOC2, AOC3, AOPEP, AOX1, AP1AR, AP1G1, AP1G2, AP1M1, AP1S1, AP1S2, AP1S3, AP2A1, AP2A2, AP2B1, AP2M1, AP2S1, AP3B1, AP3B2, AP3D1, AP3M1, AP3M2,
AP3S1, AP3S2, AP4B1, AP4E1, AP4M1, AP4S1, AP5B1, AP5M1, AP5S1, AP5Z1, APAF1, APBA1, APBA2, APBA3, APBB1, APBB2, APBB3, APC, APC2, APCDD1, APCS, APEH, APELA, APEX1, APEX2,
APH1A, APH1B, API5, APLF, APLN, APLNR, APLP1, APLP2, APMAP, APOA2, APOA4, APOB, APOBEC3B, APOBEC3C, APOBEC3D, APOBEC3F, APOBEC3G, APOBEC3H, APOC1, APOC4, APOE, APOL1, APOL3, APOLD1, APOM,
APOO, APOOL, APP, APPBP2, APPL1, APPL2, APRT, APTX, AQP1, AQP11, AQP2, AQP3, AQP4, AQP5, AQP6, AQP7, AQP8, AQR, ARAP1, ARAP2, ARAP3, ARB2A, ARC, ARCN1, AREG,
AREL1, ARF1, ARF3, ARF5, ARF6, ARFGAP1, ARFGAP2, ARFGAP3, ARFGEF1, ARFGEF2, ARFGEF3, ARFIP1, ARFIP2, ARFRP1, ARG2, ARHGAP1, ARHGAP10, ARHGAP12, ARHGAP17, ARHGAP18, ARHGAP19, ARHGAP21, ARHGAP22, ARHGAP23, ARHGAP24,
ARHGAP26, ARHGAP27, ARHGAP28, ARHGAP31, ARHGAP32, ARHGAP33, ARHGAP39, ARHGAP4, ARHGAP40, ARHGAP42, ARHGAP44, ARHGAP45, ARHGAP5, ARHGAP6, ARHGDIA, ARHGDIG, ARHGEF1, ARHGEF10, ARHGEF10L, ARHGEF11, ARHGEF12, ARHGEF16, ARHGEF17, ARHGEF18, ARHGEF19,
ARHGEF2, ARHGEF25, ARHGEF28, ARHGEF3, ARHGEF33, ARHGEF37, ARHGEF38, ARHGEF39, ARHGEF4, ARHGEF40, ARHGEF6, ARHGEF7, ARHGEF9, ARID1A, ARID1B, ARID2, ARID3A, ARID3B, ARID3C, ARID4A, ARID4B, ARID5A, ARID5B, ARIH1, ARIH2,
ARK2C, ARK2N, ARL1, ARL10, ARL13B, ARL14EP, ARL15, ARL16, ARL2, ARL2-SNX15, ARL2BP, ARL3, ARL4A, ARL4D, ARL5A, ARL5B, ARL6, ARL6IP1, ARL6IP5, ARL6IP6, ARL8A, ARL8B, ARLN, ARMC1, ARMC10,
ARMC12, ARMC2, ARMC3, ARMC5, ARMC6, ARMC8, ARMC9, ARMCX2, ARMCX3, ARMCX4, ARMCX5, ARMH3, ARMH4, ARNT, ARNT2, ARPC1A, ARPC1B, ARPC2, ARPC3, ARPC4, ARPC4-TTLL3, ARPC5, ARPC5L, ARPIN, ARPIN-AP3S2,
ARPP19, ARPP21, ARRB1, ARRB2, ARRDC1, ARRDC2, ARRDC3, ARSB, ARSG, ARSI, ARSJ, ARSK, ARSL, ART1, ART5, ARTN, ARV1, ARVCF, ARX, AS3MT, ASAH1, ASAH2B, ASAP1, ASAP2, ASAP3,
ASB1, ASB10, ASB13, ASB16, ASB3, ASB6, ASB7, ASB8, ASCC1, ASCC2, ASCC3, ASCL1, ASCL5, ASDURF, ASF1A, ASF1B, ASGR1, ASH1L, ASH2L, ASIC1, ASIC3, ASIC4, ASL, ASMT, ASNS,
ASNSD1, ASPH, ASPHD1, ASPHD2, ASPRV1, ASPSCR1, ASRGL1, ASS1, ASTE1, ASTN1, ASTN2, ASXL1, ASXL2, ASXL3, ASZ1, ATAD1, ATAD2, ATAD2B, ATAD3A, ATAD3B, ATAD5, ATAT1, ATCAY, ATE1, ATF1,
ATF2, ATF3, ATF4, ATF5, ATF6, ATF6B, ATF7, ATF7-NPFF, ATF7IP, ATF7IP2, ATG10, ATG12, ATG13, ATG14, ATG16L1, ATG16L2, ATG2A, ATG2B, ATG3, ATG4B, ATG4C, ATG4D, ATG5, ATG7, ATG9A,
ATG9B, ATIC, ATL1, ATL2, ATL3, ATM, ATMIN, ATN1, ATOH1, ATOH8, ATOSA, ATOSB, ATOX1, ATP10A, ATP10B, ATP10D, ATP11A, ATP11B, ATP13A1, ATP13A2, ATP13A3, ATP13A4, ATP1A1, ATP1A2, ATP1A3,
ATP1A4, ATP1B1, ATP1B2, ATP1B3, ATP23, ATP2A1, ATP2A2, ATP2A3, ATP2B1, ATP2B2, ATP2B3, ATP2B4, ATP2C1, ATP2C2, ATP4A, ATP5F1A, ATP5F1B, ATP5F1C, ATP5F1D, ATP5F1E, ATP5IF1, ATP5MC1, ATP5MC2, ATP5MC3, ATP5ME,
ATP5MF, ATP5MF-PTCD1, ATP5MG, ATP5MJ, ATP5MK, ATP5PB, ATP5PD, ATP5PF, ATP5PO, ATP6AP1, ATP6AP1L, ATP6AP2, ATP6V0A1, ATP6V0A2, ATP6V0A4, ATP6V0B, ATP6V0C, ATP6V0D1, ATP6V0E1, ATP6V0E2, ATP6V1A, ATP6V1B1, ATP6V1B2, ATP6V1C1, ATP6V1C2,
ATP6V1D, ATP6V1E1, ATP6V1E2, ATP6V1F, ATP6V1G1, ATP6V1G2, ATP6V1G2-DDX39B, ATP6V1H, ATP7A, ATP7B, ATP8A1, ATP8A2, ATP8B2, ATP8B3, ATP8B4, ATP9A, ATP9B, ATPAF1, ATPAF2, ATPSCKMT, ATR, ATRAID, ATRIP, ATRN, ATRNL1,
ATRX, ATXN1, ATXN10, ATXN2, ATXN2L, ATXN3, ATXN7, ATXN7L1, ATXN7L2, ATXN7L3, ATXN7L3B, AUH, AUNIP, AUP1, AURKA, AURKAIP1, AURKB, AURKC, AUTS2, AVEN, AVIL, AVL9, AVP, AVPI1, AVPR1A,
AVPR1B, AVPR2, AWAT2, AXDND1, AXIN1, AXIN2, AXL, AZGP1, AZI2, AZIN1, AZIN2, AZU1, B2M, B3GALNT1, B3GALNT2, B3GALT4, B3GALT5, B3GALT6, B3GAT1, B3GAT2, B3GAT3, B3GLCT, B3GNT2, B3GNT3, B3GNT4,
B3GNT5, B3GNT6, B3GNT8, B3GNT9, B4GALNT1, B4GALNT3, B4GALNT4, B4GALT1, B4GALT2, B4GALT3, B4GALT4, B4GALT5, B4GALT6, B4GALT7, B4GAT1, B9D1, B9D2, BAALC, BABAM1, BABAM2, BACE1, BACE2, BACH1, BAD, BAG1,
BAG2, BAG3, BAG4, BAG5, BAG6, BAHCC1, BAHD1, BAIAP2, BAIAP2L1, BAIAP2L2, BAIAP3, BAK1, BAMBI, BANF1, BANK1, BANP, BAP1, BAP18, BARD1, BARHL1, BARHL2, BARX1, BARX2, BASP1, BATF2,
BATF3, BAX, BAZ1A, BAZ1B, BAZ2A, BAZ2B, BBC3, BBIP1, BBLN, BBOF1, BBS1, BBS10, BBS12, BBS2, BBS4, BBS5, BBS9, BBX, BCAM, BCAN, BCAP29, BCAP31, BCAR1, BCAR3, BCAS1,
BCAS3, BCAS4, BCAT1, BCAT2, BCCIP, BCDIN3D, BCKDHA, BCKDHB, BCKDK, BCL10, BCL11A, BCL11B, BCL2L1, BCL2L11, BCL2L12, BCL2L13, BCL2L2, BCL3, BCL6, BCL6B, BCL7B, BCL7C, BCL9, BCL9L, BCLAF1,
BCO1, BCOR, BCORL1, BCR, BCS1L, BDH1, BDKRB1, BDKRB2, BDNF, BDP1, BEAN1, BECN1, BEGAIN, BEND3, BEND4, BEND6, BEND7, BEST1, BEST2, BEST3, BEST4, BET1, BET1L, BEX1, BEX3,
BFAR, BFSP1, BHLHA15, BHLHE23, BHLHE40, BHLHE41, BHMT, BHMT2, BICC1, BICD1, BICD2, BICDL1, BICDL2, BICRA, BICRAL, BID, BIK, BIN1, BIN3, BIRC2, BIRC3, BIRC5, BIRC6, BIRC7, BIVM,
BIVM-ERCC5, BKGD, BLACE, BLCAP, BLM, BLMH, BLNK, BLOC1S1, BLOC1S2, BLOC1S3, BLOC1S4, BLOC1S5, BLOC1S5-TXNDC5, BLOC1S6, BLTP1, BLTP2, BLTP3A, BLTP3B, BLVRA, BLVRB, BMAL2, BMERB1, BMF, BMI1, BMP1,
BMP2, BMP2K, BMP3, BMP4, BMP6, BMP7, BMP8A, BMP8B, BMPER, BMPR1A, BMPR1B, BMPR2, BMS1, BNC1, BNC2, BNIP1, BNIP3, BNIP3L, BOC, BOD1, BOD1L1, BOLA1, BOLA3, BOLL, BOP1,
BORA, BORCS5, BORCS6, BORCS7, BORCS7-ASMT, BORCS8, BPGM, BPHL, BPIFA2, BPIFB2, BPIFB3, BPIFB4, BPNT1, BPTF, BRAF, BRAP, BRAT1, BRCA1, BRCA2, BRCC3, BRD1, BRD10, BRD2, BRD3, BRD3OS,
BRD4, BRD7, BRD8, BRD9, BRDT, BRF1, BRF2, BRI3, BRI3BP, BRICD5, BRINP1, BRINP2, BRINP3, BRIP1, BRIX1, BRK1, BRMS1, BRMS1L, BROX, BRPF1, BRPF3, BRSK1, BRSK2, BRWD1, BRWD3,
BSCL2, BSDC1, BSG, BSN, BSND, BSPH1, BSPRY, BST1, BST2, BSX, BTAF1, BTBD1, BTBD10, BTBD17, BTBD18, BTBD19, BTBD2, BTBD3, BTBD6, BTBD7, BTBD8, BTBD9, BTC, BTD, BTF3,
BTF3L4, BTG1, BTG2, BTG3, BTG4, BTK, BTN1A1, BTN2A1, BTN2A2, BTN3A1, BTN3A3, BTNL2, BTNL8, BTNL9, BTRC, BUB1, BUB1B, BUB3, BUD13, BUD23, BUD31, BYSL, BZW1, BZW2, C10orf105,
C10orf143, C10orf53, C10orf55, C10orf67, C10orf71, C11orf16, C11orf21, C11orf24, C11orf52, C11orf65, C11orf68, C11orf71, C11orf86, C11orf91, C11orf96, C11orf98, C12orf42, C12orf43, C12orf57, C12orf60, C12orf76, C14orf119, C14orf132, C14orf39, C14orf93,
C15orf40, C15orf61, C15orf62, C16orf46, C16orf78, C16orf86, C16orf89, C16orf95, C16orf96, C17orf100, C17orf113, C17orf58, C17orf75, C18orf21, C18orf32, C18orf54, C19orf12, C19orf25, C19orf33, C19orf38, C19orf44, C19orf47, C19orf53, C19orf67, C19orf73,
C19orf81, C19orf84, C1D, C1GALT1C1, C1orf105, C1orf141, C1orf159, C1orf167, C1orf174, C1orf185, C1orf198, C1orf21, C1orf210, C1orf216, C1orf226, C1orf232, C1orf35, C1orf50, C1orf52, C1orf53, C1orf54, C1orf56, C1orf74, C1orf87, C1orf94,
C1QA, C1QBP, C1QC, C1QL1, C1QL2, C1QL3, C1QL4, C1QTNF1, C1QTNF12, C1QTNF2, C1QTNF5, C1QTNF6, C1QTNF8, C1R, C1RL, C1S, C2, C20orf141, C20orf144, C20orf203, C20orf204, C21orf58, C21orf91, C22orf15, C22orf23,
C22orf39, C22orf46P, C2CD2, C2CD2L, C2CD3, C2CD4A, C2CD4B, C2CD4C, C2CD5, C2orf15, C2orf42, C2orf68, C2orf69, C2orf72, C2orf76, C2orf80, C2orf81, C2orf92, C3, C3orf18, C3orf36, C3orf38, C3orf52, C3orf70, C3orf80,
C3orf86P, C4orf33, C4orf36, C4orf46, C5, C5AR1, C5AR2, C5orf15, C5orf24, C5orf34, C5orf47, C5orf52, C5orf58, C5orf63, C6orf118, C6orf120, C6orf132, C6orf136, C6orf141, C6orf15, C6orf163, C6orf47, C6orf52, C6orf58, C6orf62,
C6orf89, C7orf25, C7orf57, C8G, C8orf33, C8orf34, C8orf44, C8orf48, C8orf58, C8orf74, C8orf76, C8orf82, C8orf88, C9, C9orf153, C9orf40, C9orf43, C9orf50, C9orf72, C9orf78, C9orf85, CA10, CA11, CA12, CA13,
CA2, CA4, CA5A, CA5B, CA6, CA8, CA9, CAAP1, CAB39, CAB39L, CABCOCO1, CABIN1, CABLES1, CABLES2, CABP1, CABP2, CABP4, CACFD1, CACHD1, CACNA1A, CACNA1B, CACNA1C, CACNA1D, CACNA1E, CACNA1F,
CACNA1G, CACNA1H, CACNA1I, CACNA1S, CACNA2D1, CACNA2D3, CACNA2D4, CACNB1, CACNB2, CACNB3, CACNB4, CACNG2, CACNG4, CACNG5, CACNG6, CACNG7, CACNG8, CACTIN, CACUL1, CACYBP, CAD, CADM1, CADM4, CADPS, CADPS2,
CAGE1, CALB1, CALB2, CALCA, CALCOCO1, CALCOCO2, CALCR, CALD1, CALHM2, CALHM6, CALM1, CALM2, CALM3, CALML4, CALML5, CALN1, CALR, CALR3, CALU, CALY, CAMK1, CAMK1D, CAMK1G, CAMK2A, CAMK2B,
CAMK2D, CAMK2G, CAMK2N1, CAMK2N2, CAMK4, CAMKK1, CAMKK2, CAMKMT, CAMKV, CAMLG, CAMP, CAMSAP1, CAMSAP2, CAMSAP3, CAMTA1, CAMTA2, CAND1, CAND2, CANT1, CANX, CAP1, CAP2, CAPG, CAPN1, CAPN10,
CAPN11, CAPN12, CAPN14, CAPN15, CAPN2, CAPN3, CAPN5, CAPN7, CAPN8, CAPN9, CAPNS1, CAPRIN1, CAPRIN2, CAPS2, CAPZA1, CAPZA2, CAPZB, CARD10, CARD11, CARD14, CARD19, CARD6, CARD8, CARD9, CARF,
CARHSP1, CARINH, CARM1, CARMIL1, CARMIL2, CARMIL3, CARNMT1, CARNS1, CARS1, CARS2, CARTPT, CASC3, CASD1, CASK, CASKIN1, CASKIN2, CASP14, CASP2, CASP3, CASP6, CASP7, CASP8, CASP9, CAST, CASTOR1,
CASTOR3P, CASZ1, CAT, CATSPER4, CATSPERD, CATSPERG, CATSPERH, CATSPERQ, CATSPERZ, CAV1, CAV2, CAV3, CAVIN1, CBARP, CBFA2T2, CBFA2T3, CBFB, CBLB, CBLL1, CBLN1, CBLN3, CBR1, CBR3, CBS, CBX1,
CBX2, CBX3, CBX4, CBX5, CBX6, CBX7, CBX8, CBY1, CC2D1A, CC2D1B, CC2D2A, CC2D2B, CCAR1, CCAR2, CCBE1, CCDC102A, CCDC102B, CCDC106, CCDC107, CCDC110, CCDC112, CCDC116, CCDC117, CCDC12, CCDC121,
CCDC122, CCDC124, CCDC125, CCDC126, CCDC127, CCDC13, CCDC134, CCDC136, CCDC137, CCDC138, CCDC140, CCDC141, CCDC142, CCDC144A, CCDC146, CCDC148, CCDC15, CCDC150, CCDC154, CCDC157, CCDC159, CCDC163, CCDC167, CCDC169, CCDC17,
CCDC170, CCDC171, CCDC174, CCDC175, CCDC177, CCDC178, CCDC18, CCDC181, CCDC183, CCDC184, CCDC186, CCDC187, CCDC188, CCDC191, CCDC192, CCDC194, CCDC197, CCDC22, CCDC24, CCDC25, CCDC27, CCDC28B, CCDC3, CCDC30, CCDC32,
CCDC33, CCDC34, CCDC38, CCDC40, CCDC42, CCDC43, CCDC47, CCDC50, CCDC51, CCDC57, CCDC59, CCDC6, CCDC61, CCDC62, CCDC63, CCDC66, CCDC68, CCDC69, CCDC7, CCDC71, CCDC77, CCDC78, CCDC8, CCDC80, CCDC81,
CCDC82, CCDC83, CCDC85A, CCDC85B, CCDC85C, CCDC86, CCDC87, CCDC88A, CCDC88B, CCDC88C, CCDC9, CCDC90B, CCDC91, CCDC92, CCDC93, CCDC97, CCDC9B, CCER1, CCER2, CCHCR1, CCK, CCKAR, CCKBR, CCL1, CCL16,
CCL18, CCL19, CCL2, CCL20, CCL22, CCL23, CCL24, CCL25, CCL26, CCL27, CCL3, CCL5, CCM2, CCN1, CCN2, CCN3, CCN5, CCNB1, CCNB1IP1, CCNB2, CCNC, CCND1, CCND2, CCND3, CCNDBP1,
CCNE1, CCNE2, CCNF, CCNG1, CCNG2, CCNI, CCNI2, CCNJ, CCNJL, CCNK, CCNL1, CCNL2, CCNO, CCNQ, CCNT1, CCNT2, CCNY, CCNYL1, CCP110, CCPG1, CCR10, CCR3, CCR9, CCRL2, CCS,
CCSAP, CCSER1, CCSER2, CCT2, CCT3, CCT4, CCT5, CCT6A, CCT6B, CCT7, CCT8, CCT8L2, CD109, CD151, CD163L1, CD164, CD164L2, CD180, CD1D, CD200, CD207, CD22, CD226, CD24, CD244,
CD274, CD276, CD2AP, CD2BP2, CD300LD, CD300LG, CD302, CD320, CD33, CD34, CD37, CD3D, CD3G, CD4, CD40, CD44, CD46, CD47, CD52, CD53, CD55, CD58, CD59, CD6, CD63,
CD68, CD7, CD72, CD79B, CD80, CD81, CD82, CD83, CD8A, CD9, CD99, CD99L2, CDA, CDADC1, CDAN1, CDC123, CDC14A, CDC14B, CDC16, CDC20, CDC20B, CDC23, CDC25A, CDC25B, CDC25C,
CDC26, CDC27, CDC34, CDC37, CDC37L1, CDC40, CDC42, CDC42BPA, CDC42BPB, CDC42BPG, CDC42EP1, CDC42EP2, CDC42EP3, CDC42EP4, CDC42EP5, CDC42SE1, CDC42SE2, CDC45, CDC50A, CDC5L, CDC6, CDC7, CDC73, CDCA2, CDCA3,
CDCA4, CDCA5, CDCA7, CDCA7L, CDCA8, CDCP1, CDCP2, CDH10, CDH15, CDH16, CDH18, CDH2, CDH20, CDH22, CDH23, CDH24, CDH26, CDH3, CDH4, CDH5, CDH7, CDH8, CDHR1, CDHR2, CDHR3,
CDHR4, CDHR5, CDIN1, CDIP1, CDIPT, CDK1, CDK10, CDK11A, CDK11B, CDK12, CDK13, CDK14, CDK16, CDK17, CDK18, CDK19, CDK2, CDK20, CDK2AP1, CDK2AP2, CDK3, CDK4, CDK5, CDK5R1, CDK5R2,
CDK5RAP1, CDK5RAP2, CDK5RAP3, CDK6, CDK7, CDK8, CDK9, CDKAL1, CDKL2, CDKL3, CDKL5, CDKN1A, CDKN1B, CDKN1C, CDKN2A, CDKN2AIP, CDKN2B, CDKN2C, CDKN2D, CDKN3, CDNF, CDO1, CDON, CDPF1, CDR2,
CDR2L, CDRT4, CDS1, CDS2, CDT1, CDV3, CDX1, CDYL, CDYL2, CEACAM1, CEACAM16, CEACAM19, CEACAM21, CEACAM3, CEACAM4, CEACAM5, CEACAM6, CEACAM7, CEACAM8, CEBPA, CEBPB, CEBPE, CEBPG, CEBPZ, CEBPZOS,
CECR2, CELA1, CELF1, CELF2, CELF3, CELF4, CELF5, CELF6, CELSR1, CELSR2, CELSR3, CEMIP, CEMIP2, CEMP1, CENATAC, CEND1, CENPA, CENPB, CENPBD1P, CENPC, CENPF, CENPH, CENPK, CENPL, CENPM,
CENPN, CENPO, CENPP, CENPQ, CENPS, CENPS-CORT, CENPT, CENPU, CENPV, CENPW, CENPX, CEP104, CEP112, CEP120, CEP126, CEP128, CEP131, CEP135, CEP15, CEP152, CEP162, CEP164, CEP170, CEP170B, CEP19,
CEP192, CEP20, CEP250, CEP290, CEP295, CEP350, CEP43, CEP44, CEP55, CEP57, CEP57L1, CEP63, CEP68, CEP70, CEP76, CEP78, CEP83, CEP85, CEP85L, CEP89, CEP95, CEPT1, CERCAM, CERK, CERKL,
CERS4, CERS5, CERT1, CES2, CES3, CES4A, CES5A, CETN1, CETN2, CETN3, CETP, CFAP119, CFAP126, CFAP141, CFAP144, CFAP157, CFAP184, CFAP20, CFAP206, CFAP210, CFAP221, CFAP251, CFAP263, CFAP276, CFAP298,
CFAP298-TCP10L, CFAP300, CFAP36, CFAP410, CFAP418, CFAP43, CFAP45, CFAP46, CFAP47, CFAP52, CFAP53, CFAP54, CFAP57, CFAP58, CFAP61, CFAP65, CFAP68, CFAP69, CFAP70, CFAP73, CFAP74, CFAP77, CFAP90, CFAP92, CFAP95,
CFAP96, CFAP97, CFAP97D1, CFAP99, CFB, CFD, CFDP1, CFH, CFHR4, CFI, CFL1, CFL2, CFLAR, CFTR, CGB1, CGB7, CGGBP1, CGN, CGREF1, CGRRF1, CH25H, CHAC1, CHAC2, CHAD, CHADL,
CHAF1A, CHAF1B, CHAMP1, CHAT, CHCHD1, CHCHD10, CHCHD2, CHCHD3, CHCHD4, CHCHD5, CHCHD6, CHCHD7, CHCT1, CHD1, CHD1L, CHD2, CHD3, CHD4, CHD5, CHD6, CHD7, CHD8, CHD9, CHDH, CHEK1,
CHEK2, CHERP, CHFR, CHGA, CHGB, CHI3L2, CHIA, CHIC1, CHIC2, CHID1, CHIT1, CHKA, CHKB, CHKB-CPT1B, CHL1, CHLSN, CHM, CHML, CHMP1A, CHMP1B, CHMP2A, CHMP2B, CHMP3, CHMP4A, CHMP4B,
CHMP5, CHMP6, CHMP7, CHN1, CHN2, CHORDC1, CHP1, CHPF, CHPF2, CHPT1, CHRAC1, CHRD, CHRDL1, CHRDL2, CHRM1, CHRM3, CHRM4, CHRNA10, CHRNA2, CHRNA3, CHRNA4, CHRNA5, CHRNA7, CHRNA9, CHRNB1,
CHRNB2, CHRNB4, CHRND, CHRNE, CHRNG, CHST1, CHST10, CHST11, CHST12, CHST13, CHST14, CHST15, CHST2, CHST3, CHST4, CHST8, CHSY1, CHSY3, CHTF18, CHTF8, CHTOP, CHUK, CHURC1, CHURC1-FNTB, CIAO1,
CIAO2A, CIAO2B, CIAO3, CIAPIN1, CIART, CIB1, CIB2, CIB3, CIB4, CIBAR1, CIBAR2, CIC, CIDEA, CIDEC, CIITA, CILK1, CILP2, CIMAP1C, CIMAP3, CIMIP2A, CIMIP2B, CIMIP2C, CIMIP5, CIMIP6, CINP,
CIP2A, CIPC, CIRBP, CIROP, CIROZ, CIRSR, CISD1, CISD2, CISD3, CISH, CIT, CITED1, CITED2, CITED4, CIZ1, CKAP2, CKAP2L, CKAP4, CKAP5, CKB, CKLF, CKLF-CMTM1, CKMT2, CKS1B, CKS2,
CLASP1, CLASP2, CLASRP, CLBA1, CLCA1, CLCC1, CLCF1, CLCN2, CLCN3, CLCN5, CLCN6, CLCN7, CLDN1, CLDN11, CLDN12, CLDN14, CLDN15, CLDN16, CLDN19, CLDN2, CLDN23, CLDN24, CLDN25, CLDN3, CLDN4,
CLDN5, CLDN6, CLDN7, CLDN8, CLDN9, CLDND1, CLDND2, CLEC11A, CLEC16A, CLEC1A, CLEC2D, CLEC2L, CLGN, CLHC1, CLIC1, CLIC3, CLIC4, CLIC5, CLIC6, CLINT1, CLIP1, CLIP2, CLIP3, CLIP4, CLK1,
CLK2, CLK3, CLK4, CLMB, CLMP, CLN3, CLN5, CLN6, CLN8, CLNS1A, CLOCK, CLP1, CLPB, CLPP, CLPS, CLPSL1, CLPSL2, CLPTM1L, CLPX, CLRN1, CLRN2, CLRN3, CLSPN, CLSTN1, CLSTN2,
CLSTN3, CLTA, CLTB, CLTC, CLTCL1, CLU, CLUH, CLUL1, CLVS1, CLVS2, CLXN, CMBL, CMC1, CMC2, CMIP, CMKLR1, CMPK1, CMPK2, CMSS1, CMTM2, CMTM3, CMTM4, CMTM5, CMTM7, CMTR1,
CMTR2, CMYA5, CNBD2, CNBP, CNDP1, CNDP2, CNEP1R1, CNFN, CNGA1, CNGA3, CNGA4, CNIH1, CNIH2, CNIH3, CNIH4, CNKSR1, CNKSR3, CNN1, CNN2, CNN3, CNNM1, CNNM2, CNNM3, CNNM4, CNOT1,
CNOT10, CNOT11, CNOT12, CNOT2, CNOT3, CNOT4, CNOT6, CNOT6L, CNOT7, CNOT8, CNOT9, CNP, CNPPD1, CNPY1, CNPY2, CNPY3, CNPY4, CNR1, CNRIP1, CNST, CNTD1, CNTFR, CNTLN, CNTN2, CNTN4,
CNTN5, CNTNAP1, CNTNAP2, CNTRL, CNTROB, COA1, COA3, COA4, COA5, COA6, COA8, COASY, COBL, COBLL1, COCH, COG1, COG2, COG3, COG4, COG5, COG6, COG7, COG8, COIL, COL11A1,
COL12A1, COL13A1, COL14A1, COL15A1, COL16A1, COL17A1, COL18A1, COL19A1, COL1A1, COL1A2, COL20A1, COL21A1, COL23A1, COL24A1, COL25A1, COL26A1, COL27A1, COL28A1, COL2A1, COL4A1, COL4A2, COL4A3, COL4A4, COL4A5, COL4A6,
COL5A1, COL5A3, COL6A1, COL6A2, COL6A3, COL7A1, COL8A1, COL8A2, COL9A2, COL9A3, COLEC11, COLEC12, COLGALT1, COLGALT2, COLQ, COMMD1, COMMD10, COMMD2, COMMD3, COMMD3-BMI1, COMMD4, COMMD5, COMMD6, COMMD7, COMMD8,
COMMD9, COMP, COMT, COMTD1, COP1, COPA, COPB1, COPB2, COPE, COPG1, COPG2, COPS2, COPS3, COPS4, COPS5, COPS6, COPS7A, COPS7B, COPS8, COPS9, COPZ1, COPZ2, COQ10A, COQ10B, COQ3,
COQ4, COQ5, COQ6, COQ7, COQ8A, COQ8B, COQ9, CORIN, CORO1A, CORO1B, CORO1C, CORO2A, CORO2B, CORO6, CORO7, CORO7-PAM16, CORT, COTL1, COX10, COX11, COX14, COX15, COX16, COX18, COX19,
COX20, COX4I2, COX5A, COX5B, COX6A1, COX6B1, COX6B2, COX6C, COX7A2, COX7A2L, COX8A, COXFA4, COXFA4L2, COXFA4L3, CPA1, CPA4, CPA5, CPA6, CPAMD8, CPAP, CPB1, CPD, CPE, CPEB1, CPEB2,
CPEB3, CPEB4, CPED1, CPLANE1, CPLANE2, CPLX1, CPLX2, CPM, CPN2, CPNE1, CPNE2, CPNE3, CPNE4, CPNE5, CPNE7, CPNE8, CPNE9, CPOX, CPQ, CPS1, CPSF1, CPSF2, CPSF3, CPSF4, CPSF4L,
CPSF6, CPSF7, CPT1A, CPT1B, CPT1C, CPT2, CPTP, CPVL, CPXCR1, CPZ, CR1L, CR2, CRABP2, CRACD, CRACDL, CRACR2B, CRADD, CRAMP1, CRAT, CRB1, CRB2, CRBN, CRCP, CREB1, CREB3,
CREB3L1, CREB3L2, CREB3L3, CREB3L4, CREB5, CREBBP, CREBL2, CREBRF, CREBZF, CREG1, CREG2, CRELD1, CRELD2, CREM, CRHBP, CRHR1, CRIM1, CRIP1, CRIP2, CRIP3, CRIPAK, CRIPT, CRIPTO, CRISPLD1, CRISPLD2,
CRK, CRKL, CRLF1, CRLF3, CRLS1, CRMP1, CRNKL1, CROCC, CROCC2, CROT, CRPPA, CRTAC1, CRTAP, CRTC1, CRTC2, CRTC3, CRY1, CRYAA, CRYAB, CRYBA1, CRYBA2, CRYBG1, CRYBG2, CRYBG3, CRYGN,
CRYL1, CRYM, CRYZ, CRYZL1, CS, CSAD, CSAG1, CSE1L, CSF1, CSF1R, CSF2, CSF2RA, CSF3, CSF3R, CSGALNACT1, CSGALNACT2, CSHL1, CSK, CSKMT, CSMD2, CSMD3, CSNK1A1, CSNK1D, CSNK1E, CSNK1G1,
CSNK1G2, CSNK1G3, CSNK2A1, CSNK2A2, CSNK2B, CSPG4, CSPG5, CSPP1, CSRNP1, CSRNP2, CSRNP3, CSRP1, CSRP2, CSRP3, CST1, CST2, CST4, CST5, CST6, CST9, CSTB, CSTF1, CSTF2, CSTF2T, CSTF3,
CSTPP1, CT62, CTBP1, CTBP2, CTBS, CTC1, CTCF, CTCFL, CTDNEP1, CTDP1, CTDSP1, CTDSP2, CTDSPL, CTDSPL2, CTF1, CTH, CTHRC1, CTIF, CTLA4, CTNNA1, CTNNA2, CTNNAL1, CTNNB1, CTNNBIP1, CTNNBL1,
CTNND1, CTNND2, CTNS, CTPS1, CTPS2, CTR9, CTRB1, CTRL, CTSA, CTSB, CTSC, CTSD, CTSG, CTSH, CTSK, CTSL, CTSO, CTSV, CTSW, CTSZ, CTTN, CTTNBP2, CTTNBP2NL, CTU1, CTU2
